Organism: Homo sapiens
Source: Enrichr library Rare Diseases AutoRIF Gene Lists
Set type: genes associated with a disease
Resource: https://amp.pharm.mssm.edu/geneshot/

Genes (11):
BCHE, BTC, CACNA1S, GPI, IHH, RUNX2, RYR1, RYR2, RYR3, SCD, TYR

Set: Butyrylcholinesterase deficiency
